Organism: Canis lupus familiaris
Source: Gene Ontology annotations
Aspect: molecular function
Evidence codes: IBA biological aspect of ancestor; IEA electronic annotation

Genes annotated directly (4):
- CHID1 (chitinase domain containing 1): enables, IBA; IEA
- COLEC11 (collectin subfamily member 11): enables, IEA
- SELE (selectin E): enables, IBA
- SELL (selectin L): enables, IBA; IEA

Further genes annotated to more specific terms (4):
- A0A8I3PXB6
- LGALS12 (galectin 12)
- LGALS3 (galectin 3)
- LGALS1 (galectin 1)

GO term: oligosaccharide binding
Binding to an oligosaccharide, a molecule with between two and (about) 20 monosaccharide residues connected by glycosidic linkages.
Identifier: GO:0070492
Parent terms: is a carbohydrate binding
Child terms with annotated genes: disaccharide binding (4)
